Organism: Mus musculus
Source: Gene Ontology annotations
Aspect: biological process
Evidence codes: IEA electronic annotation; ISO sequence orthology

Genes annotated directly (1):
- Cyba (cytochrome b-245, alpha polypeptide): involved in, ISO; IEA

GO term: smooth muscle hypertrophy
The enlargement or overgrowth of all or part of an organ due to an increase in size of its smooth muscle cells without cell division. Physiological hypertrophy is a normal process during development, and can also occur in mature structures on demand. In the uterus, smooth muscle cells undergo hypertrophy during pregnancy.
Identifier: GO:0014895
Parent terms: is a smooth muscle adaptation; is a muscle hypertrophy
